# INTS3 (integrator complex subunit 3)

Organism: Homo sapiens
Source: ChIP-Atlas target genes
Method: ChIP-seq peaks within 1 kb of the transcription start site, averaged over public experiments; at most 1,000 genes are listed

Genes ranked by mean peak score (1000):
BMF, ARID3A, UBE2I, FZD1, WDR74, JARID2, PXMP2, POLE, RNF121, LOC100133315, POLDIP3, NT5C2, C12orf57, KLRC2, SIRT4, AMN1, PUSL1, ACAP3, TAF4, EEF1A1, KDM4A, E2F4, TAF8, B4GALT5, AP3S1,
TERF1, NRL, TIGD5, EEF1D, OGFOD2, ZBTB4, POLR2A, TAF12, TSKU, SMARCD3, RELA, RHBDD3, EWSR1, ANO10, ABHD5, PGK1, DCAF11, TTI2, TMEM63C, CSRNP2, LOC100289561, DNAJC25-GNG10, DNAJC25, MKNK2, SNX15,
PPP3CB, ISCU, MRPL28, GTF2A1, ASH1L, UBR1, PDHX, APIP, LAMP1, BLTP3B, DNAJB1, ATP13A3, CEBPA, SAXO1, RRAGA, PIK3CD, MYLIP, TM2D1, SYNGR2, RNF135, GET4, MTRR, FASTKD3, RAB22A, TMEM120B,
PIAS3, PCIF1, SFT2D3, SLC71A1, UBE2S, SNAI1, LOC100287896, LIPT2, KIF27, TATDN1, NDUFB9, UBTD1, MMS19, RPL17-C18orf32, RPL17, DNAJB4, INTS6, POLR3D, USP24, TOB1, PARP2, PSMD5, SRSF7, TPRA1, OIP5,
NUSAP1, ATP6V0A2, URGCP, UBE2D4, H4C15, H4C14, ING1, EEF1AKMT4-ECE2, EEF1AKMT4, ALG3, RIMOC1, SLTM, VASN, MGRN1, BTBD1, GPHRB, ATMIN, PPM1B, ARID2, FOS, RELT, PCK2, FOCAD, NDUFB1, CPSF2,
ATE1, SIN3B, CELF1, TPI1, RPP21, POR, H2BC18, GTF3C6, RASA2, LSR, PTPMT1, NCOR1, SLC7A5, YARS2, HNRNPAB, TFRC, CALM1, ARFGEF2, FAM53C, CDC25C, TP53RK, USP42, GFER, MKLN1, BTG1,
ATXN7L2, USP47, RBM15B, MTHFD2, OPN3, CHML, LRRC37A3, FAM43A, MGAT5, GPN1, CCDC121, ZNF18, RHOQ, ATP6V1E2, AMACR, ZFP1, RNF169, CDR2L, H3C13, MRPS35, STXBP3, SOCS1, SERTAD2, DBR1, DYNLL2,
ERRFI1, SLC20A1, GPHRA, CCDC80, PLK2, SHB, TIMCC, PHLDA2, P4HA1, NUP188, DOLK, GTF2IRD2B, KLHL11, ATF3, SPTAN1, AARS2, GCH1, DUSP1, C2orf42, MRPS30, ANKRD39, H6PD, CLSPN, JPT1, MAP3K2,
TMEM267, TMEM242, RICTOR, PFKFB3, RNF220, TRIM25, KRT8, MTCH1, MACROH2A1, MIA3, STK38L, GSK3B, TUBGCP3, ZNF621, FKBP9, VWA5A, XBP1, BCL2L13, SLC25A33, TOB2, SIRT3, PSMD13, LRCH3, LIN9, TENT5C,
EPC1, B4GALT3, PAIP1, HOMER1, MTCH2, IER3, RITA1, DDX54, TMED9, JUN, COX10, PPIA, POLR1F, NIPSNAP2, EIF2D, MALT1, MAN2C1, ZNF425, ZNF398, EPM2A, HES6, NGLY1, MAT2A, COQ9, CIAPIN1,
TANGO6, THBS1, HNRNPLL, SMG5, CLU, KIF5B, KLF6, RNPEP, INTS13, FGFR1OP2, H3C15, H3C14, GOLPH3, ARL6IP1, TXNDC11, SDCBP, PANK1, PRKAA1, NDUFAF6, PSMD8, NIPBL, ATL2, HAPSTR1, EGLN3, STOM,
SLC1A5, RUFY1, COMMD6, PGBD4, EMC7, ALG6, BCL7C, H4C12, SDC4, HEATR5A, BAIAP2, CRY2, H4C1, H3C1, NFYB, TMEM183A, MTRFR, RNF19B, H2AC19, H2AC18, SPG11, MSX1, KATNBL1, TM2D3, TARS3,
BSG, TUBA1B, RPL12, MPI, LRSAM1, SRSF2, MFSD11, H1-2, POLR2C, H2AX, GADD45A, TUBA1C, BTG2, ZFP36L2, CCZ1B, TAOK1, ADSS2, TTLL12, RCC1L, RPAP2, GLMN, DGKH, AGL, SPRING1, RNFT2,
ZNF326, LRBA, FSCN1, ST7L, CAPZA1, TARBP1, ZC3H6, PPP1R8, TTC17, AMD1, JUNB, GPX4, TAF5, LEMD3, SESN1, H4C11, EGLN1, NDUFS6, HEXIM1, GADD45B, PGAM5, ZNF786, HMGCS1, ZNF248, PRDX1,
EEF1AKMT2, CTSB, NUFIP2, FTL, FBXW4, DCAF8, RC3H1, COMMD1, TUBB3, CCNL1, LMLN, DRC9, PNP, STRIP1, WASHC4, SRSF6, TMX4, KMT5B, VAMP1, CDKN1A, TAB1, TTC13, CNNM2, SMURF2, NFKBIZ,
BAMBI, TEX261, TERF2IP, KARS1, TRAPPC11, RWDD4, C5orf24, KANSL2, PTDSS1, MTERF3, ZC3H7A, SELENOT, OARD1, NFYA, HTRA2, NAGK, SRP68, H2BC12, H2AC12, ACYP2, CYCS, TBC1D24, ZC3HAV1L, HEXA, C15orf61,
TRAPPC2L, MORC3, GALNS, CUL5, EIF1, EIF4A3, JAK1, B3GALNT2, WDFY1, TIMM44, EXT1, TUBD1, RPS6KB1, HERPUD1, DESI2, BORCS5, RC3H2, TMEM50B, RBMXL1, KYAT3, CD83, ADIPOR2, RHOB, FBXO4, TNPO1,
ADARB1, MSANTD2, AKAP10, CDC37L1, PSKH1, H2BC21, H2AC21, H2AC20, PTPN23, CHD2, STAT1, PDXDC1, GADD45GIP1, FASN, STRN4, FKRP, STK24, USO1, COMT, ESYT2, UQCRQ, GDF9, ZNF622, MYO10, PSMA2,
MRPL32, ZNF451, CLYBL, ZBTB35, CRLS1, NADK2, PTPRK, KDM4B, MTMR12, ATP5MF-PTCD1, ATP5MF, SLC30A5, KLRC3, IPO9, PIK3R3, RASSF5, JMJD1C, PKD2, NANS, TOR3A, PIGK, MYC, MARCHF6, AHR, TMEM9B,
TRAPPC9, H4C3, FBXO31, KEAP1, UAP1, CHD1L, ZKSCAN2, REEP3, YAF2, MOCOS, SYDE2, PDCD2, VMA12, RPL7, RDH10, POLDIP2, MTA3, HIC2, PKN2, IER5, FAM3C, CCDC38, AMDHD1, OS9, ERAP1,
ALG1, H3C10, DGKD, SMOC1, RAB11A, H2BC5, SUCO, METTL8, DCAF17, ELF3, ZCWPW1, MEPCE, TJAP1, MAP3K21, UBP1, AKIRIN1, ZNF76, SRD5A1, CYTH2, NUDT3, EPHX1, CITED2, ZSWIM7, ZCCHC10, PKP3,
TNIP2, UGP2, ODC1, HSPA1B, NCOA6, INTS10, MLKL, NOTCH2NLA, PWWP2A, FUCA2, RNF145, MAN1A2, WRAP53, TP53, HSF1, BOP1, MKRN2, DYRK2, MCUR1, KITLG, H1-4, EIF4G2, ASPH, CDKN2B, APTX,
VPS54, PRPSAP1, MPHOSPH10, MCEE, OGFRL1, XPR1, PRRC2B, PIGF, CRIPT, ASAH1, CLPTM1, ZFAND1, PCNP, PIK3C2A, CLCN7, CALM2, ZNF697, ITPR2, UGGT2, MSRB2, AVEN, ANXA4, PON2, DNAJA1, SNRNP25,
POLR3K, PDCD5, SLC25A4, PUS7, TLK2, KMT2E, ANKH, C22orf39, DDIT3, MTRNR2L8, DPH5, CEP57L1, PTMS, LOC389831, KANSL1, APC, ACSL3, MRPS7, GGA3, C1orf198, YRDC, RORA, C1orf122, TTC19, SNX13,
SMIM10L1, PRH1-TAS2R14, DGKE, C17orf67, AMDHD2, NDEL1, C1orf53, BOLA3, MON2, ICMT, DDX6, ATG4D, PRDX2, PITRM1, ARHGEF11, NOTCH2, NAE1, TBCCD1, LMTK2, RLF, MTMR2, SDF4, B3GALT6, ZBTB38, E2F3,
AUH, FTH1, USP1, UGCG, RABL6, DYNLT2, ERMARD, ZHX1-C8orf76, ZHX1, MYNN, HERC3, ATP13A1, PTAR1, ARIH1, IMPDH2, TBC1D5, SMG7, POLR2J3, SDCBP2, ZNF280D, UQCRH, LRRC41, NARF, CNNM4, CCT7,
PCNX2, MTMR10, ZNF286A, TNKS2, CPLANE1, SBNO1, CCN1, ANKRD36C, WDFY2, OXCT1, RNF13, MAML1, DMWD, MTHFS, KLHL7, XPA, C9orf85, ABHD17B, TXN, SLC38A2, ING5, H2BC26, H2AC25, SLC16A1, DCUN1D1,
BZW2, ANKMY2, TMEM238, ME2, DYNC1LI1, RNF7, LRPAP1, MICU2, FAM20B, SDHA, SAV1, CCDC127, TNPO3, FBXL17, SESN2, MSTO1, CARNMT1, SUMF1, METRNL, DRAP1, C11orf68, LUC7L2, TFDP1, OXR1, GTPBP8,
SOD2, UBXN2B, HES4, HEXB, H3-3B, H3C2, WASHC2A, TTC3, PIGP, LARP1B, RAD23B, SACK1D, YWHAH, TRMO, PDCD6, GPATCH3, COX20, RNF34, TRIM65, SREBF2, NRBP1, THNSL1, CBX2, UBE2L3, MAST2,
SIRT5, EFCAB13, TSPAN17, UBE2D1, DBT, TM7SF3, F3, GDA, ID2, YWHAQ, GLG1, GCFC2, PIEZO1, AFG3L2, TOR1A, TNFSF9, XKR9, LACTB2, PPP1R2, WASHC2C, TOLLIP, SRSF5, BRWD1, SLC35D1, RABGAP1,
IFRD1, CD55, BIRC6, DYNLL1, ATP11B, MTFP1, DDX59, ZFAND5, NCOA3, TRMT11, NOM1, SLC25A39, MAP1LC3B, CKS2, TMEM131, KIF21A, ASXL2, TJP1, LRRC8B, TBC1D31, TATDN2, CEP43, TES, FAM234A, FAIM,
CYTH3, ADPRS, SIRT1, DCPS, CACYBP, MPC2, DCAF6, SPECC1L, FBH1, CSE1L, ANKRD16, UBE2J1, MAP1S, RRP7A, MAN2A1, MAPK8, D2HGDH, NDUFAF3, WTAP, ANKRD36B, AFF1, PRR12, ZNG1E, UBAP2, TRAF4,
NFKBID, FNBP1L, ACER3, H2BC11, H2AC11, WDR82, NHLRC2, DCLRE1A, RGS2, ABCD3, PYURF, PIGY, BRIX1, SPIDR, SH3BP2, COX18, TRIM24, RSBN1L, NBPF1, GPD2, DENND10, ZCCHC3, NXF1, CREBZF, TSEN15,
PABPN1, GOSR1, DNM1L, BRD2, ST7, NUP133, MTREX, DHX29, VPS52, RPS18, ACVR1B, PRSS23, GNAS, ZDHHC3, EXOSC7, ATAD2B, PANK3, LIFR, STX6, SIK3, SENP6, SHOC2, QSOX2, IPO4, BBIP1,
SARAF, DGAT1, NLRX1, CDKN1C, SUGP1, MAU2, CEP78, RRAS2, TPCN1, DRC10, IDH2, DOCK9, ZNF544, NAXE, CEP350, TTC7A, QSER1, MCFD2, URGCP-MRPS24, TNFRSF10D, MLF2, MRPL37, CYB5R5, SLX1B, SLX1A,
NCEH1, BOLA2B, BOLA2, TDRD3, PRRC2A, RIOK1, CAGE1, HNRNPU, TANC1, JUND, APPL2, TMED4, TMEM117, NHERF1, BROX, AIDA, TM9SF3, EHD4, NT5DC3, EIF2AK4, SLC36A4, ACTR5, TEC, RPRD2, PTPDC1,
SPINDOC, SMAD1, ACTR3B, SMARCC1, ANGEL2, ACTB, CYC1, KMT2B, CEBPB, USP25, ETAA1, ZSCAN29, TUBGCP4, DALRD3, ZNF777, UBTD2, ETNK1, TMBIM4, ABL1, MARS2, HSP90AA1, MRPS24, CRTAP, CAMSAP2, SPPL2A,
VPS29, RAD9B, MCCC2, ACBD6, TBCC, BICRAL, ARFGEF1, PRDM4, DUSP3, DSTYK, NR4A1, TMEM125, POFUT1, PLAGL2, BRMS1L, THOC3, AGO3, INSIG1, SLC19A2, SUB1, CSKMT, C11orf98, ZXDC, LMO4, GATAD1,
YIPF6, TRPM4, PTPN2, NUDT4, POU2F3, MAP2K4, LPCAT1, CEP295, LDLRAD3, DTD2, GLCE, TSC22D2, KDM7A, KRABD5, PPP2R5A, TGFBRAP1, ARHGAP29, PRKRA, PJVK, KRT18, CASC3, PLEKHA1, NCAPD2, MRPL51, ELAC1,
ARL5A, SYMPK, STARD7, HASPIN, NDUFA6, ARL15, TMED5, RIC1, POMZP3, FEZ2, CCDC18, USP48, RIPK2, ANKRD36, RPN1, EFR3A, ZNF346, ZNF25, TUT7, SOX13, BCKDHB, TTC23, SRSF4, LRRC28, SLC35E1
